# D-bifunctional protein deficiency

Organism: Rattus norvegicus
Source: Alliance of Genome Resources disease annotations
Evidence codes: IEA electronic annotation

A peroxisomal disease characterized by, in severe cases, infantile-onset of hypotonia, seizures, and abnormal facial features with most dying before age 2 years that has material basis in homozygous or compound heterozygous mutation in the HSD17B4 gene on chromosome 5q2.

Associated genes (1):
- Hsd17b4 (hydroxysteroid (17-beta) dehydrogenase 4): implicated via orthology, IEA based on HSD17B4 (Hsa), Hsd17b4 (Mmu); IEA based on HSD17B4 (Hsa)

Identifier: DOID:0090031
Synonyms: 17-BETA-HYDROXYSTEROID DEHYDROGENASE IV DEFICIENCY; DBP deficiency; PBFE DEFICIENCY; peroxisomal bifunctional enzyme deficiency
Parent terms: is a 17-beta hydroxysteroid dehydrogenase 3 deficiency; is a peroxisomal disease
